Organism: Drosophila melanogaster
Source: Gene Ontology annotations
Aspect: biological process
Evidence codes: IBA biological aspect of ancestor; IGI genetic interaction; IKR key residues; IMP mutant phenotype

Genes annotated directly (2):
- Sodh1 (Sorbitol dehydrogenase 1): involved in, IGI with Sodh2 PMID:35687590; IGI with Sodh2 PMID:36827377; IBA
- Sodh2 (Sorbitol dehydrogenase 2): involved in, IMP PMID:32367058; IGI with Sodh1 PMID:35687590; IGI with Sodh1 PMID:36827377; IBA

Shown not to apply (1):
- CG4836 (uncharacterized protein): involved in, IKR PMID:39975507

GO term: D-sorbitol catabolic process
The chemical reactions and pathways resulting in the breakdown of sorbitol (D-glucitol), one of the ten stereoisomeric hexitols. It can be derived from glucose by reduction of the aldehyde group.
Identifier: GO:0006062
Synonyms: sorbitol breakdown; sorbitol catabolism; sorbitol degradation
Parent terms: is a D-sorbitol metabolic process; is a hexitol catabolic process
